Hematopoietic progenitor cell antigen CD34 (CD34)
Therapeutic Target Database, clinical trial target

Gene: CD34
Synonyms: CD34 molecule
Function: Could act as a scaffold for the attachment of lineage specific glycans, allowing stem cells to bind to lectins expressed by stromal cells or other marrow components. Presents carbohydrate ligands to selectins. Possible adhesion molecule with a role in early hematopoiesis by mediating the attachment of stem cells to the bone marrow extracellular matrix or directly to stromal cells.

Drugs by highest clinical status
Phase 2: AMR-001 (modulator)
Phase 1: CART-34 cells (car-t-cell-therapy)
Preclinical: CAR-T cells targeting CD34 (car-t-cell-therapy)
